# positive regulation of double-strand break repair

Organism: Bos taurus
Source: Gene Ontology annotations
Aspect: biological process
Evidence codes: IBA biological aspect of ancestor; IEA electronic annotation; ISS sequence or structural similarity

Any process that activates or increases the frequency, rate or extent of double-strand break repair.

Genes annotated directly (6):
- AGER (advanced glycosylation end-product specific receptor): involved in, IEA; ISS
- FOXM1 (forkhead box M1): involved in, IBA; IEA
- OOEP (oocyte expressed protein): involved in, ISS
- SLF1 (SMC5-SMC6 complex localization factor 1): involved in, IEA; ISS
- SLF2 (SMC5-SMC6 complex localization factor 2): involved in, IBA; IEA
- WRAP53 (WD repeat containing antisense to TP53): involved in, IEA; ISS

Genes annotated directly: involved in, IEA (9):
- DYRK1A (dual specificity tyrosine phosphorylation regulated kinase 1A)
- NBN (nibrin)
- RAD50 (RAD50 double strand break repair protein)
- SIRT1 (sirtuin 1)
- SIRT6 (sirtuin 6)
- SPIRE1 (spire type actin nucleation factor 1)
- SPIRE2 (spire type actin nucleation factor 2)
- TIMELESS (timeless circadian regulator)
- ZCWPW1 (zinc finger CW-type and PWWP domain containing 1)

Further genes annotated to more specific terms (33):
- ACTB (actin beta)
- ACTL6A (actin like 6A)
- ACTR2 (actin related protein 2)
- CREBBP (CREB binding protein)
- CYREN (cell cycle regulator of NHEJ)
- ERCC6 (ERCC excision repair 6, chromatin remodeling factor)
- FUS (FUS RNA binding protein)
- HDGFL2 (HDGF like 2)
- HELQ (helicase, POLQ like)
- ING3 (inhibitor of growth family member 3)
- KAT5 (lysine acetyltransferase 5)
- KMT5B (lysine methyltransferase 5B)
- KMT5C (lysine methyltransferase 5C)
- MAD2L2 (mitotic arrest deficient 2 like 2)
- MBTD1 (mbt domain containing 1)
- MRGBP (MRG domain binding protein)
- MRNIP (MRN complex interacting protein)
- PARP1 (poly(ADP-ribose) polymerase 1)
- PIAS4 (protein inhibitor of activated STAT 4)
- PNKP (polynucleotide kinase 3'-phosphatase)
- RAD51AP1 (RAD51 associated protein 1)
- RIF1 (replication timing regulatory factor 1)
- RNF126 (ring finger protein 126)
- RNF8 (ring finger protein 8)
- RUVBL1 (RuvB like AAA ATPase 1)
- RUVBL2 (RuvB like AAA ATPase 2)
- SHLD1 (shieldin complex subunit 1)
- SKP2 (S-phase kinase associated protein 2)
- UCHL3 (ubiquitin C-terminal hydrolase L3)
- VPS72 (vacuolar protein sorting 72 homolog)
- WAS (WASP actin nucleation promoting factor)
- WDR48 (WD repeat domain 48)
- YEATS4 (YEATS domain containing 4)

Identifier: GO:2000781
Parent terms: is a positive regulation of DNA repair; is a regulation of double-strand break repair
Regulates: positively regulates double-strand break repair
Child terms with annotated genes: positive regulation of double-strand break repair via homologous recombination (29); positive regulation of double-strand break repair via nonhomologous end joining (8)
